Set: DNA methylation-dependent constitutive heterochromatin formation
Species: Homo sapiens
Database: Harmonizome dataset GO Biological Process Annotations 2025
Link: http://amigo.geneontology.org/amigo/term/GO:0006346
Set type: biological process
Association: gene-biological process associations from curated gene annotations
Measurement: association by literature curation

Genes (25):
ATF7IP BAZ2A BEND3 DNMT3A DNMT3L DPEP2 DPEP3 EHMT1 EHMT2 HDAC1 HELLS MBD1 MBD3L1 MBD3L2 MBD3L2B MBD3L3 MBD3L4 MBD3L5 PPM1D SETDB1 SIRT1 SMARCA5 TEX15 TRIM28 ZNF304
